Bumetanide Action Pathway
Mus musculus, SMPDB, Enrichment Map gene sets

Identifier: SMP0000088
Note: members projected from human orthologs

Genes (27):
Atp1a1, Atp1a2, Atp1a3, Atp1b1, Atp1b2, Atp1b3, Clcnkb, Nr3c2, Scnn1a, Scnn1b, Scnn1g, Slc12a1, Slc12a3, Slc12a6, Slc14a2, Slc1a1, Slc22a2, Slc22a6, Slc38a4, Slc3a1, Slc3a2, Slc6a20a, Slc7a5, Slc7a6, Slc7a7,
Slc7a8, Slc7a9
